Organism: Homo sapiens
Source: ChEA3 tissue library, all tissues
Content: genes co-expressed with the factor in samples of this tissue

Co-expressed genes (300):
HOXA5, PCDHGA10, HOXA9, HOXA6, HOXA4, HOXB6, FOXC1, DCBLD2, HOXA10, IRS4, HOXA7, AC090945.1, HOXB3, ZNF703, GOLIM4, HOXB5, TES, SLC25A5P7, HMX1, LRRC75A, SPINK2, FAM30B, RP11-301M17.1, GOLGA8M, RP11-286H14.4,
SPDYE18, ZNF503, CCDC42, TXNRD3, ERO1A, B4GALT1, SRPRB, GLCCI1, KIAA1217, HOXD3, SMIM2, ACY3, RHEX, MNX1, GNAI1, SYTL4, ADHFE1, PDZK1IP1, ANKRD30BL, ORAI3, TM4SF1, LUZP6, MSRB3, AC010731.6, MECOM,
KCNK17, ZNF768, PPM1N, IRF2BP2, NHSL1, HOXC4, FAM30C, TNFSF4, TULP2, INKA1, SNX18P3, RIOX1, RPL22P18, CDKN2A, IFT20, CDKL2, KDELR3, BOP1, RP6-24A23.6, RTCB, INTS12, METTL3, TDRD7, HOXA11, ZBTB45P1,
HHEX, GBP1P1, ZFP36L2, CPM, GLB1L, CCR9, ADGRG6, MTHFD1L, PPIC, DNPEP, CRIPT, TARBP1, HOXD11, FOXD1, CHST14, SERPINB6, S100A10, PDGFC, TUBGCP3, TMED3, HOXD8, KRT8P45, GID4, R3HDM2, TCEAL1,
KRT18P35, MET, HOXB8, HAUS5, HOXC10, RREB1, PCNX2, AP5S1, TBX1, FKBP9, CD34, CARMIL1, AC097374.2, RP5-891H21.5, RNASEH2B, LLNLR-285B5.1, PHETA1, SLC17A9, SYK, HNF1B, HOXD13, SLC41A3, CHST12, SSPN, LDHAL6B,
TEX30, POM121L9P, HOXA1, SF3A2, RUNX2, ZFX, SHH, RP11-974F13.1, SNX10, CTD-2575K13.6, CD164, TMEM220, P2RX1, BMS1P2, EAF2, ARL13B, QRFPR, HOXB4, HOXA2, LIAT1, VAMP7, C3orf80, ABHD17AP1, SYPL1, DR1,
CYTL1, ACP6, MTND4P13, ITPRIPL2, FBXO17, GOLGA8CP, MTO1, CD47, RBMS3, HSF5, ANXA4, COLGALT1, PCBD1, SMIM3, BCL10, RP11-1223D19.2, PLGRKT, RP5-862P8.2, CRHBP, KRT18P26, TRA2A, ATP6V1E2, PLAC1, ATF7IP2, SPATA7,
CPA6, HOXD9, TIMM50, RP11-403I13.9, GOLGA8O, KLHL15, ASIC4, RYBP, FOXO1, RP11-353N4.5, EEFSEC, BMS1P7, PRELID3A, TEDC1, TRUB2, PRSS57, SNTB1, FAM114A1, SNX6P1, AC069282.6, CEACAMP10, PDGFA, PSMB4, SULT1A1, FOXA3,
EFNA1, PM20D2, ZNF507, KCNS3, SLC4A1AP, DEPTOR, AP000344.4, RPS3AP24, PREB, RP11-382B18.5, RPL3, PDPK2P, IRF2BP1, ABHD14B, HOXB2, ZBED3, ZBTB45P2, HOXB9, RP11-1109M24.14, RP11-545J16.1, ZNF212, SAMD11, PITX1, FGF18, PLCD3,
PCBP2, RPS3AP46, RRP15, CA13, TPTE, RWDD4, GJD3, MEX3D, XX-FW81066F1.2, RP11-805L22.2, RP5-937E21.8, NDUFA9, ANXA2, ZNRF2P2, ALKBH3, PAN3, DUXAP9, GFER, H1-10, NKX2-4, EIF5P1, PRMT2IP, NR2F2, TGFA, SLC25A10,
GOLGA8R, ULK4P2, RP11-420K14.2, BET1, RP11-21G15.1, LA16C-13E4.3, ZDHHC13, SPDYE1, TMUB1, RP11-402G3.3, LCAT, ZNF707, DAOA, DUXAP8, SLC39A11, MALL, IAH1, RNF128, MYCT1, MTLN, CRYGD, CCDC68, MRPL16, DUSP10, PGDP1,
ALKAL1, RP11-1221G12.2, NDE1P2, SLU7, FAIM, C1orf198, BCOR, CDKL1, RP11-1223D19.1, AVP, EIF2S3, SLC39A3, TESMIN, CTD-2547E10.6, IGHJ2P, CSNK1E, RP11-248C1.3, DCUN1D3, SNAI2, KB-1562D12.2, TMEM54, EVA1C, C9orf43, GSTK1, RP11-903H12.5

Transcription factor: HOXA3 (homeobox A3)
